Organism: Arabidopsis thaliana
Source: Gene Ontology annotations
Aspect: cellular component
Further genes annotated only to more specific terms: 370
Evidence codes: ISS sequence or structural similarity

Genes annotated directly (1):
- PMDH2 (peroxisomal NAD-malate dehydrogenase 2): located in, ISS PMID:9774405

GO term: microbody
Cytoplasmic organelles, spherical or oval in shape, that are bounded by a single membrane and contain oxidative enzymes, especially those utilizing hydrogen peroxide (H2O2).
Identifier: GO:0042579
Parent terms: is a intracellular membrane-bounded organelle; part of cytoplasm
Child terms with annotated genes: peroxisome (371); microbody membrane (43); microbody lumen (9)
